Gene list: Berylliosis
Species: Homo sapiens
Database: Harmonizome dataset CTD Gene-Disease Associations
Description: A pneumoconiosis that involves allergic response located_in lungs caused by inhalation of beryllium compounds. (Human Disease Ontology, DOID_10322)
Link: http://ctdbase.org/detail.go?type=disease&acc=MESH:D001607
Set type: disease
Association: gene-disease associations by manual literature curation
Measurement: association by literature curation

Genes (11):
CD28, GCLM, HLA-DPB2, HLA-DPB1, TGFB1, HLA-DRB1, IL2RA, ACE, TNF, BTNL2, IL6
